OXYTETRACYCLINE HYDROCHLORIDE
Homo sapiens, DSigDB

Evidence: approved drug, PubChem bioassay activity

Targets (7):
- ALDH1A1 (aldehyde dehydrogenase 1 family member A1): Potency 28.1838 uM
- ESR1 (estrogen receptor 1): Potency 35.4813 uM
- GLS (glutaminase): Potency 3.5481 uM
- HPGD (15-hydroxyprostaglandin dehydrogenase): Potency 7.0795 uM
- POLK (DNA polymerase kappa): Potency 3.3587 uM
- TDP1 (tyrosyl-DNA phosphodiesterase 1): Potency 18.8375 uM
- VDR (vitamin D receptor): Potency 50.1187 uM
